# Norovirus Hu/Norwalk/20044/2009/VNM capsid protein VP1 (gene: VP1)

Organism: Homo sapiens
Source: Enrichr library Virus-Host PPI P-HIPSTer 2020
Set type: human proteins that interact, or are predicted to interact, with a virus or viral protein
Resource: http://phipster.org/

Genes (49):
AP2A1 APP ARHGEF4 ATM B2M BAG3 BRCA1 CD8A CDK2 CSNK2A1 CTNNB1 EGFR ENO1 EP300 ERBB2 ERBB3 EZR FN1 FYN GRB2 HLA-A HSPA5 IGSF8 ITGA4 KIR3DS1
LILRB2 MSN NPM1 PFAS SFN SQSTM1 SRC STAT1 STAT3 SUMO1 SUMO2 TARS1 TERF1 TERF2 TRIB3 UBC UBD VCAM1 YWHAB YWHAE YWHAG YWHAH YWHAQ YWHAZ
